Gene list: regulation of mitotic cytokinesis (GO:1902412)
Species: Caenorhabditis elegans
Database: WormEnrichr library Coexpression Predicted GO Biological Process 2018
Set type: genes predicted for the term from their co-expression with genes already linked to it

Genes (200):
Y57A10A.31, ints-2, lin-36, imb-3, pole-1, pold-1, zwl-1, mrp-4, cmtr-1, isw-1, dog-1, gfat-1, glh-2, rga-3, sep-1, puf-8, gld-4, npp-3, sec-16A.1, dagl-2, lem-4, orc-1, cul-3, samp-1, K12D12.5,
rme-2, clh-5, rnp-8, dsh-2, mcd-1, cpb-3, pash-1, pfs-2, zyg-9, set-9, fzr-1, glp-1, pam-1, cye-1, msh-6, smc-4, nos-1, arid-1, rsa-2, gpa-16, zif-1, sec-61.A, plk-1, prg-1, cdc-48.1,
lem-3, ima-3, tlf-1, egg-4, egl-45, mex-5, ribo-1, egg-5, mex-1, kin-4, wnk-1, mat-1, wago-4, spt-16, paa-1, hmp-2, enu-3.2, hmg-12, C01F1.6, mrp-7, zyg-8, hcp-1, cept-2, npp-6, ntl-2.2,
dna-2, set-2, hsr-9, xpo-1, ect-2, clk-2, hda-1, mep-1, top-2, mut-7, imb-2, npp-14, srgp-1, nhl-2, scc-3, zyg-12, mel-28, vps-15, rpn-2, top-3B, sur-2, cpb-1, cls-2, mcm-7, npp-7,
emb-5, icp-1, ani-1, M04F3.5, npp-9, tbcd-1, acly-2, npp-11, cpg-1, scc-1, nfi-1, nop-1, wrn-1, mre-11, prp-8, sec-31, pgap-1, F25G6.9, crml-1, scc-2, tat-3, xpf-1, psme-4, spd-1, ani-2,
vbh-1, klp-18, eor-1, rcor-1, gld-1, csr-1, gex-3, hcp-2, npp-10, lex-1, math-33, tim-1, smgl-2, lin-13, ubq-1, nos-3, hira-1, let-99, klp-19, ifet-1, npp-8, gap-3, let-711, par-3, rpn-1,
snrp-200, par-4, ntl-9, rga-4, taf-6.2, uba-1, natc-1, ulp-2, wee-1.3, gfat-2, spd-2, npp-21, wve-1, chc-1, cdt-2, cgh-1, hcp-4, efa-6, ntl-3, nprt-1, wip-1, pup-2, ama-1, cdc-48.2, hrde-1,
tpxl-1, lin-41, kars-1, usp-5, rrf-3, snf-6, gon-14, dhhc-7, apc-17, mys-2, drp-1, ced-3, cyk-4, cdk-2, lin-5, unc-40, puf-3, him-1, F26F2.7, gla-3, ergo-1, ife-3, cand-1, tlk-1, pygl-1
